glycogen storage disease ii
Homo sapiens, Harmonizome dataset DISEASES Text-mining Gene-Disease Association Evidence Scores

A glycogen storage disease that has_material_basis_in deficiency of the lysosomal acid alpha-glucosidase enzyme resulting in damage to muscle and nerve cells due to an accumulation of glycogen in the lysosome. (Human Disease Ontology, DOID_2752)

Set type: disease
Association: gene-disease associations from automated text-mining of biomedical literature
Measurement: association by text-mining

Genes (67):
- GAA (alpha glucosidase)
- GANAB (glucosidase II alpha subunit)
- DNASE1L1 (deoxyribonuclease 1 like 1)
- GANC (glucosidase alpha, neutral C)
- PYGM (glycogen phosphorylase, muscle associated)
- PYGB (glycogen phosphorylase B)
- PYGL (glycogen phosphorylase L)
- GYG1 (glycogenin 1)
- M6PR (mannose-6-phosphate receptor, cation dependent)
- LAMP2 (lysosome associated membrane protein 2)
- GYS1 (glycogen synthase 1)
- PRKAG3 (protein kinase AMP-activated non-catalytic subunit gamma 3)
- ACP3 (acid phosphatase 3)
- MGAM (maltase-glucoamylase)
- SRSF4 (serine and arginine rich splicing factor 4)
- ZFP64 (ZFP64 zinc finger protein)
- PFKM (phosphofructokinase, muscle)
- AMPD1 (adenosine monophosphate deaminase 1)
- PRKAA2 (protein kinase AMP-activated catalytic subunit alpha 2)
- PRMT6 (protein arginine methyltransferase 6)
- MATR3 (matrin 3)
- U2AF2 (U2 small nuclear RNA auxiliary factor 2)
- GPAA1 (glycosylphosphatidylinositol anchor attachment 1)
- CARM1 (coactivator associated arginine methyltransferase 1)
- DMD (dystrophin)
- ACP2 (acid phosphatase 2, lysosomal)
- ST6GALNAC1 (ST6 N-acetylgalactosaminide alpha-2,6-sialyltransferase 1)
- PRKAG2 (protein kinase AMP-activated non-catalytic subunit gamma 2)
- ANO5 (anoctamin 5)
- CAV3 (caveolin 3)
- INSC (INSC spindle orientation adaptor protein)
- LDHAL6B (lactate dehydrogenase A like 6B)
- SCP2 (sterol carrier protein 2)
- PGAM2 (phosphoglycerate mutase 2)
- LAMA2 (laminin subunit alpha 2)
- LDHAL6A (lactate dehydrogenase A like 6A)
- PRMT1 (protein arginine methyltransferase 1)
- CKMT1A (creatine kinase, mitochondrial 1A)
- AIM2 (absent in melanoma 2)
- CKMT2 (creatine kinase, mitochondrial 2)
- SI (sucrase-isomaltase)
- TFEB (transcription factor EB)
- CKMT1B (creatine kinase, mitochondrial 1B)
- TPM1 (tropomyosin 1)
- NHLRC1 (NHL repeat containing E3 ubiquitin protein ligase 1)
- CLCN1 (chloride voltage-gated channel 1)
- ID3 (inhibitor of DNA binding 3)
- CKB (creatine kinase B)
- GALNS (galactosamine (N-acetyl)-6-sulfatase)
- LDHC (lactate dehydrogenase C)
- CNBP (CCHC-type zinc finger nucleic acid binding protein)
- LDHB (lactate dehydrogenase B)
- FKRP (fukutin related protein)
- MCOLN1 (mucolipin TRP cation channel 1)
- SPTB (spectrin beta, erythrocytic)
- CKM (creatine kinase, M-type)
- IDUA (alpha-L-iduronidase)
- CTSD (cathepsin D)
- GNE (glucosamine (UDP-N-acetyl)-2-epimerase/N-acetylmannosamine kinase)
- SRSF1 (serine and arginine rich splicing factor 1)
- MTM1 (myotubularin 1)
- SCN4A (sodium voltage-gated channel alpha subunit 4)
- SLC17A5 (solute carrier family 17 member 5)
- IDS (iduronate 2-sulfatase)
- GALT (galactose-1-phosphate uridylyltransferase)
- YY1 (YY1 transcription factor)
- DES (desmin)
